epithelial glial cell
Drosophila melanogaster, FlyBase phenotype annotations (phenotypic class, or the anatomical structure affected)

Cuboidal glial cell found in the visual system of larvae and adults, located more distal than the row of marginal glial cells. These glial cells contact marginal glia at their base (proximal) and satellite glia at their apex (distal), and constitute the only class of cells with nuclei in the neuropil proper, in the distal lamina.

Identifier: FBbt:00005721
Parent terms: is a neuropil glial cell; part of brain

Genes whose perturbation gives this phenotype (2):
- Bsg (Basigin): Bsg<δ265> PMID:19782733
- not (non-stop): not<unspecified> PMID:11182084; not<1> (somatic clone) PMID:11182084
